Organism: Aspergillus nidulans FGSC A4
Source: Gene Ontology annotations
Aspect: cellular component
Evidence codes: IBA biological aspect of ancestor; IEA electronic annotation

Genes annotated directly (1):
- ANIA_00946 (mRNA-binding ribosome synthesis protein NOC2): part of, IBA; IEA

GO term: Noc2p-Noc3p complex
A heterodimer associated with 66S preribosomes; predominantly nucleoplasmic, but also locates to the nucleolus; involved in ribosomal large subunit biogenesis.
Identifier: GO:0030691
Parent terms: is a Noc complex; part of preribosome, large subunit precursor
